Organism: Drosophila melanogaster
Source: FlyEnrichr library GO Biological Process GeneRIF
Set type: genes linked to the term through PubMed papers that mention both

Genes (12):
- Cul3 (Cullin 3)
- gnu (giant nuclei)
- CHES-1-like (Checkpoint suppressor 1-like)
- tor (torso)
- 192347
- Rab11 (Rab11)
- dany (distal antenna-young)
- Cdk1 (Cyclin-dependent kinase 1)
- dpp (decapentaplegic)
- gcl (germ cell-less)
- pcs (parcas)
- png (pan gu)

Set: regulation of meiotic cell cycle (GO:0051445)
